# positive regulation of oxidative stress-induced neuron death (GO:1903223)

Organism: Homo sapiens
Source: miEAA, GO Annotations indirect mature

microRNAs (143):
- hsa-miR-329-3p
- hsa-miR-302c-3p
- hsa-miR-2681-5p
- hsa-let-7i-5p
- hsa-miR-23b-3p
- hsa-miR-526b-3p
- hsa-miR-520c-3p
- hsa-miR-3663-5p
- hsa-miR-378d
- hsa-let-7b-5p
- hsa-miR-676-5p
- hsa-miR-190a-3p
- hsa-miR-4732-3p
- hsa-miR-3658
- hsa-miR-4752
- hsa-miR-3617-5p
- hsa-miR-9-3p
- hsa-miR-4251
- hsa-miR-4802-3p
- hsa-miR-562
- hsa-miR-4516
- hsa-miR-20a-5p
- hsa-miR-378i
- hsa-miR-4279
- hsa-miR-630
- hsa-miR-7853-5p
- hsa-miR-1468-3p
- hsa-miR-548n
- hsa-miR-21-5p
- hsa-miR-4324
- hsa-miR-7844-5p
- hsa-miR-142-5p
- hsa-miR-125b-5p
- hsa-miR-519d-3p
- hsa-miR-378f
- hsa-miR-146a-5p
- hsa-miR-422a
- hsa-miR-105-5p
- hsa-miR-6131
- hsa-miR-8079
- hsa-miR-181b-2-3p
- hsa-miR-4676-3p
- hsa-miR-6821-3p
- hsa-miR-378e
- hsa-miR-892c-3p
- hsa-miR-6077
- hsa-miR-362-3p
- hsa-miR-4531
- hsa-miR-3943
- hsa-miR-4738-3p
- hsa-miR-378b
- hsa-miR-6843-3p
- hsa-miR-4683
- hsa-miR-539-5p
- hsa-miR-302a-5p
- hsa-miR-646
- hsa-miR-4719
- hsa-miR-302b-3p
- hsa-miR-378a-3p
- hsa-miR-501-5p
- hsa-miR-7153-3p
- hsa-miR-4698
- hsa-miR-17-5p
- hsa-miR-4422
- hsa-miR-4659b-3p
- hsa-miR-4742-5p
- hsa-miR-520b-3p
- hsa-miR-302e
- hsa-miR-452-5p
- hsa-miR-6769a-3p
- hsa-miR-526b-5p
- hsa-miR-6835-3p
- hsa-miR-505-3p
- hsa-miR-138-2-3p
- hsa-miR-3609
- hsa-miR-4742-3p
- hsa-miR-4323
- hsa-miR-9-5p
- hsa-miR-130a-5p
- hsa-miR-106a-5p
- hsa-miR-20b-5p
- hsa-miR-520d-3p
- hsa-miR-125a-5p
- hsa-miR-6790-3p
- hsa-miR-23c
- hsa-miR-4660
- hsa-miR-26b-5p
- hsa-miR-335-5p
- hsa-miR-670-5p
- hsa-miR-3185
- hsa-miR-95-5p
- hsa-miR-302a-3p
- hsa-miR-410-3p
- hsa-miR-6083
- hsa-miR-378c
- hsa-miR-620
- hsa-miR-4319
- hsa-miR-1-3p
- hsa-miR-6513-3p
- hsa-miR-4638-3p
- hsa-miR-520e-3p
- hsa-miR-942-5p
- hsa-miR-5590-3p
- hsa-miR-373-3p
- hsa-miR-641
- hsa-miR-7159-5p
- hsa-miR-93-5p
- hsa-miR-29b-3p
- hsa-miR-640
- hsa-miR-6848-3p
- hsa-miR-520a-3p
- hsa-miR-548ah-5p
- hsa-miR-6833-5p
- hsa-miR-1270
- hsa-miR-4668-5p
- hsa-miR-124-3p
- hsa-miR-548c-3p
- hsa-miR-421
- hsa-miR-23a-3p
- hsa-miR-106b-5p
- hsa-miR-4693-5p
- hsa-miR-4796-3p
- hsa-miR-548g-3p
- hsa-miR-29a-3p
- hsa-miR-302d-3p
- hsa-miR-29c-3p
- hsa-miR-1245a
- hsa-miR-372-3p
- hsa-miR-4755-3p
- hsa-miR-4434
- hsa-miR-5703
- hsa-miR-378h
- hsa-miR-146b-5p
- hsa-miR-548l
- hsa-miR-345-3p
- hsa-miR-378a-5p
- hsa-miR-4694-3p
- hsa-miR-4659a-3p
- hsa-miR-4690-5p
- hsa-miR-7-5p
- hsa-miR-494-3p
- hsa-miR-3611
- hsa-miR-7847-3p
